# L-glutamate N-acetyltransferase activity, acting on acetyl-L-ornithine as donor

Organism: Candida parapsilosis CDC317
Source: Gene Ontology annotations
Aspect: molecular function
Evidence codes: IEA electronic annotation

Catalysis of the reaction: N2-acetyl-L-ornithine + L-glutamate = N-acetyl-L-glutamate + L-ornithine.

Genes annotated directly (1):
- ECM42 (glutamate N-acetyltransferase): enables, IEA

Identifier: GO:0004358
Synonyms: 2-N-acetyl-L-ornithine:L-glutamate N-acetyltransferase activity; acetyl-L-glutamate:acetyl-L-ornithine transacetylase activity; acetylglutamate-acetylornithine transacetylase activity; acetylglutamic-acetylornithine transacetylase activity; acetylornithine glutamate acetyltransferase activity; alpha-N-acetyl-L-ornithine:L-glutamate N-acetyltransferase activity
Parent terms: is a L-amino-acid N-acetyltransferase activity
